Cell type: Natural killer T(NKT) cell, Peripheral blood, Bladder Cancer
Species: Homo sapiens
Database: CellMarker 2.0
Papers: Immunological Hallmarks for Clinical Response to BCG in Bladder Cancer. Frontiers in immunology 2021 (PMID 33584702)
Tissue: Peripheral blood
Condition: Bladder Cancer

Marker genes (2):
- CD3: experiment (PMID 33584702)
- NCAM1 (neural cell adhesion molecule 1): reported as CD56; experiment (PMID 33584702)
